Organism: Aspergillus nidulans FGSC A4
Source: Gene Ontology annotations
Aspect: cellular component
Evidence codes: IBA biological aspect of ancestor; IEA electronic annotation

Genes annotated directly (3):
- rad14 (DNA repair protein RAD14): part of, IBA; IEA
- ANIA_04331 (DNA repair protein RAD10): part of, IBA
- ANIA_08713 (ssDNA endodeoxyribonuclease RAD1): part of, IBA

GO term: nucleotide-excision repair factor 1 complex
One of several protein complexes involved in nucleotide-excision repair; possesses DNA damage recognition and endodeoxynuclease activities. In S. cerevisiae, it is composed of Rad1p, Rad10p, and Rad14p; in human the subunits are ERCC4/XPF, ERCC1 and XPA, respectively.
Identifier: GO:0000110
Synonyms: NEF1 complex; XPA-ERCC1-ERCC4 complex
Parent terms: is a nucleotide-excision repair complex
